# abnormal behavioral response to cocaine

Organism: Mus musculus (genes given as human orthologs)
Source: Harmonizome dataset MPO Gene-Phenotype Associations
Set type: phenotype
Association: gene-phenotype associations from phenotyping studies of knockout mice
Measurement: association by various assays depending on phenotype

any anomaly in the behavioral response induced by cocaine, such as induced hyperactivity or stereotypic behavior (Mammalian Phenotype Ontology, MP_0020158)

Genes (27):
ADGRL3, AQP4, CCKBR, CD81, CLOCK, CYFIP2, DLG4, DRD1, DRD4, GNAZ, GPRASP1, GRK6, GRM5, HOMER1, HOMER2, LMO4, NACC1, OPRM1, PER2, PPP1R1B, PPP1R9A, PPP1R9B, RPS6KA5, SERPINA6, SLC17A8,
SLC18A2, SLC6A2

Link: http://www.informatics.jax.org/searches/Phat.cgi?id=MP:0020158
